cardiac muscle cell-cardiac muscle cell adhesion
Macaca mulatta, Gene Ontology annotations

The attachment of one cardiomyocyte to another cardiomyocyte via adhesion molecules.

Identifier: GO:0086042
Synonyms: cardiomyocyte-cardiomyocyte adhesion
Parent terms: is a homotypic cell-cell adhesion
Child terms with annotated genes: bundle of His cell-Purkinje myocyte adhesion involved in cell communication (6)
Aspect: biological process
Evidence codes: IEA electronic annotation

Genes annotated directly (1):
- DSC2 (desmocollin 2): involved in, IEA

Further genes annotated to more specific terms (5):
DSG2, CTNNA3, DSP, PKP2, JUP
